Set: Phospholipase C-mediated cascade: FGFR1
Species: Homo sapiens
Database: Harmonizome dataset Reactome Pathways 2024
Link: https://reactome.org/PathwayBrowser/#/R-HSA-5654219
Set type: pathway
Association: protein-pathway associations from curated pathways
Measurement: association by literature curation

Genes (16):
FGF1 FGF10 FGF17 FGF2 FGF20 FGF22 FGF23 FGF3 FGF4 FGF5 FGF6 FGF8 FGF9 FGFR1 KL PLCG1
